Gene set: fucosyltransferase
Species: Homo sapiens
Database: Harmonizome dataset GeneRIF Biological Term Annotations
Set type: biological term
Association: gene-biological term associations from literature-supported statements describing functions of genes
Measurement: association by literature curation

Genes (8):
CALR, FUT1, FUT2, FUT4, FUT6, FUT7, FUT9, HNF1A
